# prenatal movement abnormality

Organism: Homo sapiens
Source: Harmonizome dataset HPO Gene-Disease Associations
Set type: phenotype
Association: gene-phenotype associations by mapping disease genes to disease phenotypes
Measurement: association by data aggregation

An abnormality of fetal movement. (Human Phenotype Ontology, HP_0001557)

Genes (74):
- ACTA1 (actin alpha 1, skeletal muscle)
- ALDH7A1 (aldehyde dehydrogenase 7 family member A1)
- ASCL1 (achaete-scute family bHLH transcription factor 1)
- BMP4 (bone morphogenetic protein 4)
- CAMKMT (calmodulin-lysine N-methyltransferase)
- CHRNA1 (cholinergic receptor nicotinic alpha 1 subunit)
- CHRNB1 (cholinergic receptor nicotinic beta 1 subunit)
- CHRND (cholinergic receptor nicotinic delta subunit)
- CHRNE (cholinergic receptor nicotinic epsilon subunit)
- CHRNG (cholinergic receptor nicotinic gamma subunit)
- CNTN1 (contactin 1)
- COL6A1 (collagen type VI alpha 1 chain)
- COL6A2 (collagen type VI alpha 2 chain)
- COL6A3 (collagen type VI alpha 3 chain)
- COX15 (cytochrome c oxidase assembly factor COX15)
- CRPPA (CDP-L-ribitol pyrophosphorylase A)
- DHCR7 (7-dehydrocholesterol reductase)
- DMPK (DM1 protein kinase)
- DNM1L (dynamin 1L)
- DNM2 (dynamin 2)
- DOK7 (docking protein 7)
- ERBB3 (erb-b2 receptor tyrosine kinase 3)
- FGFR3 (fibroblast growth factor receptor 3)
- FLII (FLII actin remodeling protein)
- GBA1 (glucosylceramidase beta 1)
- GBE1 (1,4-alpha-glucan branching enzyme 1)
- GLE1 (GLE1 RNA export mediator)
- GMPPB (GDP-mannose pyrophosphorylase B)
- HDAC8 (histone deacetylase 8)
- HSPG2 (heparan sulfate proteoglycan 2)
- IGHMBP2 (immunoglobulin mu DNA binding protein 2)
- KIF5C (kinesin family member 5C)
- KLHL41 (kelch like family member 41)
- LETM1 (leucine zipper and EF-hand containing transmembrane protein 1)
- LMNA (lamin A/C)
- MEGF10 (multiple EGF like domains 10)
- MTM1 (myotubularin 1)
- MUSK (muscle associated receptor tyrosine kinase)
- MYCN (MYCN proto-oncogene, bHLH transcription factor)
- MYH3 (myosin heavy chain 3)
- NDN (necdin, MAGE family member)
- NEB (nebulin)
- NECAP1 (NECAP endocytosis associated 1)
- NELFA (negative elongation factor complex member A)
- NIPBL (NIPBL cohesin loading factor)
- NSD2 (nuclear receptor binding SET domain protein 2)
- PHGDH (phosphoglycerate dehydrogenase)
- PHOX2B (paired like homeobox 2B)
- PLOD1 (procollagen-lysine,2-oxoglutarate 5-dioxygenase 1)
- PPM1B (protein phosphatase, Mg2+/Mn2+ dependent 1B)
- PREPL (prolyl endopeptidase like)
- PSAT1 (phosphoserine aminotransferase 1)
- RAD21 (RAD21 cohesin complex component)
- RAI1 (retinoic acid induced 1)
- RAPSN (receptor associated protein of the synapse)
- RET (ret proto-oncogene)
- RYR1 (ryanodine receptor 1)
- SELENON (selenoprotein N)
- SIX6 (SIX homeobox 6)
- SLC25A19 (solute carrier family 25 member 19)
- SLC3A1 (solute carrier family 3 member 1)
- SMC1A (structural maintenance of chromosomes 1A)
- SMC3 (structural maintenance of chromosomes 3)
- SMN1 (survival of motor neuron 1, telomeric)
- SNRPN (small nuclear ribonucleoprotein polypeptide N)
- TMCO1 (transmembrane and coiled-coil domains 1)
- TPM3 (tropomyosin 3)
- TRPV4 (transient receptor potential cation channel subfamily V member 4)
- TSFM (Ts translation elongation factor, mitochondrial)
- UBA1 (ubiquitin like modifier activating enzyme 1)
- VPS13B (vacuolar protein sorting 13 homolog B)
- WDR62 (WD repeat domain 62)
- ZC4H2 (zinc finger C4H2-type containing)
- ZMPSTE24 (zinc metallopeptidase STE24)

Link: http://compbio.charite.de/hpoweb/showterm?id=HP:0001557
